Long QT Syndrome
Homo sapiens, miEAA, HMDD precursor

microRNAs (2):
hsa-mir-133a-1, hsa-mir-133a-2
